# cardiac muscle cell myoblast differentiation

Organism: Macaca mulatta
Source: Gene Ontology annotations
Aspect: biological process
Evidence codes: IEA electronic annotation

The process in which a relatively unspecialized cell acquires specialized features of a cardiac myoblast. A cardiac myoblast is a precursor cell that has been committed to a cardiac muscle cell fate but retains the ability to divide and proliferate throughout life.

Genes annotated directly: involved in, IEA (9):
- SRF (serum response factor)
- RBPJ (recombination signal binding protein for immunoglobulin kappa J region)
- TBXT (T-box transcription factor T)
- NRG1 (neuregulin 1)
- NOTCH1 (notch receptor 1)
- GREM1 (gremlin 1, DAN family BMP antagonist)
- TBX2 (T-box transcription factor 2)
- MYOCD (myocardin)
- REST (RE1 silencing transcription factor)

Identifier: GO:0060379
Synonyms: myocardial precursor cell differentiation
Parent terms: is a cardioblast differentiation; is a myoblast differentiation
